# Lactic Acidemia

Organism: Mus musculus
Source: PathWhiz, Enrichment Map gene sets
Note: members projected from human orthologs

Genes (5):
Aars2, Agxt, Gpt, Mpc1, Pcx

Identifier: PW000114
